C3orf33 (Homo sapiens): relations recorded in curated interaction databases

C3orf33 interacts with APP (BioGRID) [PMID 21832049]; ATP2A1 (BioGRID) [PMID 33961781]; BSG (IntAct/BioGRID) [PMID 26186194, 28514442, 33961781]; CLRN2 (BioGRID) [PMID 33961781]; EDEM2 (IntAct/BioGRID) [PMID 28514442, 33961781]; ELAVL1 (BioGRID) [PMID 19322201]; HLA-DRA (BioGRID) [PMID 33961781]; HTR3B (BioGRID) [PMID 33961781]; KCNA2 (BioGRID) [PMID 33961781]; KCNA4 (BioGRID) [PMID 33961781]; KLHDC3 (BioGRID) [PMID 26186194, 33961781]; LRRC55 (BioGRID) [PMID 33961781]; MAMDC4 (BioGRID) [PMID 33961781]; NKAIN1 (BioGRID) [PMID 33961781]; PCDHGB1 (IntAct/BioGRID) [PMID 28514442, 33961781]; PDCD1 (BioGRID) [PMID 33961781]; PEX19 (IntAct/BioGRID) [PMID 26186194, 28514442, 33961781]; PNMA8A (BioGRID) [PMID 33961781]; RAMP2 (BioGRID) [PMID 33961781]; RANBP6 (IntAct/BioGRID) [PMID 28514442, 33961781]; S100A2 (BioGRID) [PMID 33961781]; SAAL1 (BioGRID) [PMID 33961781]; SLC39A12 (BioGRID) [PMID 33961781]; SLC39A4 (BioGRID) [PMID 26186194, 33961781]; SLC39A5 (IntAct/BioGRID) [PMID 28514442, 33961781].
C3orf33 interacts with SLC39A8 (BioGRID) [PMID 33961781]; TEX44 (IntAct/BioGRID) [PMID 32296183]; TTYH1 (BioGRID) [PMID 33961781].